dihydrolipoyllysine-residue acetyltransferase activity
Xenopus tropicalis, Gene Ontology annotations

Catalysis of the reaction: N(6)-[(R)-dihydrolipoyl]-L-lysyl-[protein] + acetyl-CoA = N(6)-[(R)-S(8)-acetyldihydrolipoyl]-L-lysyl-[protein] + CoA.

Identifier: GO:0004742
Synonyms: dihydrolipoamide S-acetyltransferase activity
Parent terms: is a S-acetyltransferase activity; is a catalytic activity, acting on a protein
Aspect: molecular function
Evidence codes: IBA biological aspect of ancestor; IEA electronic annotation

Genes annotated directly (2):
- pdhx (pyruvate dehydrogenase complex component X): enables, IEA
- dlat (dihydrolipoamide S-acetyltransferase): enables, IEA; IBA
